thyroxine 5'-deiodinase activity (GO:0004800)
Mus musculus, miEAA, GO Annotations indirect mature

microRNAs (4):
mmu-miR-17-5p mmu-miR-214-3p mmu-miR-297a-5p mmu-miR-30e-5p
